Transcription factor: ZFHX2 (zinc finger homeobox 2)
Species: Homo sapiens
Database: ChEA3 tissue library, breast
Content: genes co-expressed with the factor in samples of this tissue

Co-expressed genes (300):
HYDIN MTRFR ANKRD20A5P PRMT7 FAM47E CYP3A5 RP11-10O17.1 GRM4 ZACN SRGAP3 HYDIN2 ZNF471 LCN15 ISLR2 BX004987.1 POM121L2 NANOGP5 PRSS50 MROH5 KCNN2 PROSER3 DUSP18 ZNF366 FAM228B QTRT1
ZNF788P CTD-2522B17.8 OR1L3 NKAIN1P1 ARL17A ASTN2 SLC25A35 INTU OTX2 S100PBP NMNAT1P4 TAS2R9 RASEF ADAMTSL3 MROH2B MRPS21P8 FBXO15 NOPCHAP1 RP11-28O3.1 FAM90A23 RP11-46I8.4 GLDCP1 OR1B1 IGLVIV-53 KRT125P
CIR1P3 AJAP1 RP11-814M22.2 CH507-216K13.1 RP11-305E17.4 KIAA1328 NMNAT1P5 RP11-409C19.2 PRMT8 ZNF347 KCND3 WNT4 MIPOL1 FAM166AP5 RP1-20N18.4 PIK3R6 RP11-552J9.9 FCRL5 OVOL2 KRTAP9-9 RP11-527L4.9 RP11-583F24.3 RPAP2 KRTAP9-4 OR1L1
AQP7P5 SPATA31B1P GLB1L2 RP11-504E21.1 OR5T1 MTND5P8 MTND4P10 BP-2168N6.1 CCDC144A RPL7P31 SOX6 PGM5P2 IGHV3-76 RP4-614C10.5 OR5BB1P PPP3R2 SSU72L5 UQCRHP4 OR52I2 TAAR3P CPN2 RP11-18M17.1 PPP2R2DP1 KRTAP5-3 NPBWR1
CTD-2028E8.1 TAS2R16 AC068287.1 ARHGAP25 CTB-179I1.3 TBC1D21 NPHP1 AC093106.4 MAGEB6B MTND4P3 RP11-769N21.2 AC079112.1 VN1R70P BEST4 ELMO2P1 AC010975.2 PIGQP1 OR4F28P RP11-552J9.11 POTEC CT47B1 KRTAP4-4 IGKV2-19 COX6CP11 SIGLEC26P
SFTPA3P RP11-165D20.1 OR6C74 ART2BP KRT8P50 RP11-492O8.1 IGKV3OR2-5 OR4L1 RP1-232L24.5 OR9I1 IGKV2-38 HNRNPFP1 BDH2P1 PHF7 RP1-154J13.2 ATP6AP1L COX6CP3 CLDN25 RP11-564H18.1 RP11-215C7.3 CDRT15P14 GS1-542M4.3 RP11-541M12.3 RP11-583F24.4 VN1R67P
RP11-407A16.1 PPP1R10P1 RP4-666O22.3 KRT18P58 URAD OR1Q1 DUX4L29 AC000078.5 RP11-464I4.1 CNN2P7 GAPDHS TRPM6 CTD-2319I12.9 KRTAP10-1 APOBEC1 RP11-178C3.7 OR10R1P AC004006.2 CTD-2194F4.2 CT47A11 PA2G4P1 RPS26P56 RP11-38O23.7 SULT1C5P SPINK9
RP1-192P9.1 PPIAL4E RP11-498E11.2 EP400P1 OR7L1P AF213884.1 RPS3P2 SLC25A38P1 RP11-154P18.2 RP11-10F11.4 OR2T7 PEX12P1 RP13-147D17.1 AC087762.1 FAM47B GS1-164F24.1 DEFB118 ALPI SOX1 AC016894.1 EYA3 PKMP4 OR10G6 ABHD17AP6 DRC3
RP11-459O16.7 RP11-375N15.1 RP1-223D17.1 KNOP1P3 XCL2 RP11-744K17.8 OR2T4 RP11-255A11.4 C11orf40 JAKMIP1 RP11-93M12.1 TRAV3 EXOC5P1 TCAF2 GRAMD4P4 MTND5P28 SEC16B RP11-552J9.1 RP11-321E2.5 PNPT1 CTD-2616J11.15 DPY19L2P2 AKR1B10P2 LAPTM4BP1 DCDC1
MSRB1P1 TRIM80P IGFL4 RPS3AP3 RP11-974F13.5 RP11-301M17.1 CTB-50L17.14 RP11-404K5.3 AC004062.2 LYARP1 BTF3P14 TMEM212 KRT18P54 EEF1DP6 CCDC30 HMGB1P18 SSPOP CCDC90B C16orf78 RP11-440D17.2 AC092162.2 IGKV2D-38 HADHAP1 UBE2NP1 HPCA
RP11-747H12.1 RP11-125A15.3 RP11-471G13.2 VN1R5 TMPPE ABCB9 RP5-967N21.2 RP13-88F20.1 NPVF MTND4P33 ACSM5P1 TRIM51BP CT47A12 RP11-126O22.2 MAGEC3 SULT1B1 TAS2R8 FRK MOGAT3 CCDC40 MYBPC2 IGHVIII-76-1 SZT2 RP11-369K17.2 METTL22
RP11-384B12.3 GOLGA2P5 H2AC11 ADAM32 SLFN12L MYLK3 RP11-344N17.15 OPN1MW2 KIF17 RP11-147I11.1 EPPIN FCGR1BP RNF123 MTND5P35 CCDC125 NDUFB4P5 TMC2 CBL MCF2L2 KPNA5 C2orf69P1 SLC9B1P1 AC006548.26 MAB21L3 RP1-90J4.2
